microRNA set: programmed cell death induced by symbiont (GO:0034050)
Species: Mus musculus
Database: miEAA, GO Annotations indirect mature

microRNAs (1):
mmu-miR-375-3p
